Regulator: EGR2 (early growth response 2)
Species: Homo sapiens
Database: RegNetwork

Targets (652):
ABCB1, ABHD17C, ABR, ACIN1, ACKR1, ACP5, ACSL5, ACTN1, ADCY1, ADPRS, ADRA1D, ADSS2, AGAP1, AGAP3, AGFG1, AGFG2, AGPAT1, AJUBA, AK8, AKAP12, ALG9, ANKH, ANKLE2, ANKRD63, AP1S1,
APBA1, ARAP2, ARC, ARHGAP45, ARHGEF2, ARID4B, ARIH1, ARK2C, ARL4C, ARL8B, ARMCX3, ARPP21, ARRB1, ARX, ASPDH, ASXL3, ATE1, ATG4B, ATOH7, ATOSB, ATP2A2, ATP5MC3, ATP5PF, ATP6V0C, ATP6V1C1,
ATP6V1F, ATP8A2, ATXN1, ATXN2L, B4GALT2, BACH2, BAHD1, BCAR3, BPTF, BRICD5, BROX, BSG, C12orf75, C19orf25, C1orf198, C6orf132, CA11, CACNA1D, CACNA1G, CACNA1G-AS1, CACNA1H, CACNG6, CADM1, CALY, CAMK1,
CAMK2B, CAMTA1, CBARP, CBX2, CBX3, CCDC102A, CCDC124, CCDC148, CCDC85A, CCNE1, CD40LG, CDKN2C, CDYL, CEBPA-DT, CELF4, CEP70, CHMP2A, CHMP2B, CHPF, CHST8, CIC, CIDEA, CKAP5, CLEC16A, CLK4,
CLTC, CMAS, CMTR2, CNNM4, CNOT6L, CNOT9, COL4A2, COLEC12, COX6B1, COXFA4L2, CPEB1, CRIP2, CROCCP2, CRTC2, CRTC3, CSH1, CSH2, CSHL1, CSNK1G1, CSTF3, CTDSP1, CTPS2, CTSK, CUX1, CXXC5,
CYB561D1, CYP39A1, CYP46A1, DBNDD2, DCAF10, DCHS1, DCTN1, DCTN2, DDAH1, DDN, DDX20, DENND2C, DES, DIDO1, DLK1, DLK2, DNMT3B, DOCK3, DOP1A, DPYSL2, DQX1, DRAP1, DRD4, DSC3, DSCAM,
DTD1, DYNC1I1, DYNLL1, DYNLL2, EFNB3, EGOT, EGR1, EHBP1L1, EHMT1, EIF3B, ELP5, EML2, EPHA1, EPHB3, ERF, ERGIC3, ERI3, ESRRA, F3, FABP7, FAM114A1, FAM131B, FAM171A1, FAM20A, FAM221B,
FAM89B, FAS, FASLG, FASN, FBXO30, FBXO33, FCHSD2, FEV, FKBP9P1, FLJ37201, FMNL2, FOS, FOSB, FOXI3, FOXL2NB, FOXP2, FOXP3, FRA10AC1, FRMD6, FRMPD1, FRS2, FZD3, FZD9, GABRQ, GALNT14,
GALNT16, GALR1, GANC, GAREM1, GARRE1, GBE1, GEMIN7, GH1, GH2, GIT1, GJB1, GJB3, GJD3, GMEB2, GNB1, GNB2, GOT1, GPATCH8, GPR27, GPRC5C, GRM8, GRWD1, GSE1, HCFC1, HDAC9,
HECA, HEG1, HHIP-AS1, HMGA1, HNRNPAB, HNRNPDL, HNRNPUL2, HNRNPUL2-BSCL2, HOTAIR, HOXA-AS3, HOXA2, HOXB-AS3, HOXB2, HOXC4, HOXC5, HOXC6, HOXC9, HOXD10, HPCAL1, HPRT1, HR, HSPA1A, HSPA1B, HSPA2, HSPA8,
HSPB9, HTR1D, HTRA3, ICAM5, IDO1, IGF2, IGF2-AS, IGFN1, IL6, IMMP2L, ING2, INTS6, ITPKA, JADE2, JAG2, JARID2, KAT6B, KAT7, KCNA1, KCNB1, KCNB2, KCNC3, KCNG3, KCNH3, KCNIP2,
KCNK6, KCNMB4, KCNN2, KCNQ1DN, KCNQ4, KCNQ5, KCNS2, KCTD13, KDM4B, KIAA0930, KIAA1328, KIAA1549, KIF1C, KIF2C, KLC3, KLHL10, KLHL31, KLHL5, KREMEN2, L3MBTL1, LCOR, LDLRAD3, LEF1, LIF, LIN7B,
LINC00570, LINC01512, LINC02026, LINC03033, LMNTD2, LMO3, LNPK, LOC100240735, LOC100289230, LOC145845, LOC646626, LOC646903, LOC729683, LOC91450, LRATD2, LRP10, LRRC10B, LRRC42, LSM2, LTBP3, LUZP1, LY6G6E, LYSMD2, MACIR, MACROD1,
MAMDC4, MAP2K2, MAP2K4P1, MAP3K10, MAP3K3, MAP3K5, MAPK8IP3, MARK3, MAST1, MASTL, MATR3, MAZ, MCHR1, MCMBP, MDGA2, MED31, MEIS1, METRNL, METTL25B, MFNG, MICU2, MID1, MID2, MIR106A, MIR1249,
MIR139, MIR18B, MIR19B2, MIR20B, MIR330, MIR363, MIR375, MIR4321, MIR4488, MIR4653, MIR4657, MIR4664, MIR4692, MIR4734, MIR4787, MIR5703, MIR574, MIR92A2, MIS12, MKLN1, MLX, MNT, MORC2, MORC3, MORF4L2-AS1,
MOV10, MPZ, MROH6, MRPL28, MRPL34, MRPL53, MRTFB, MSH5, MSH5-SAPCD1, MSL2, MTCH1, MUS81, MYCNOS, MYO10, MYO9A, MYOG, NAB1, NAB2, NACC1, NANOS1, NAV2, NDFIP1, NELFE, NHLH2, NHSL3,
NKIRAS2, NLK, NOL4L, NOL4L-DT, NPAS1, NPR3, NPTX1, NPTX2, NR2E1, NR3C1, NRCAM, NT5E, NTN4, ORC4, OSGEP, OTUD5, P2RY1, PABIR2, PABPC1, PABPC1L2A, PABPC1L2B, PABPC4, PAFAH1B1, PAFAH1B3, PAQR4,
PARD6B, PAX2, PC, PCBP1, PCIF1, PCSK2, PCSK7, PDCD6IP, PDE4A, PDGFRB, PDLIM7, PDZD7, PEX13, PGP, PI4K2A, PIK3R1, PIM1, PLEC, PLEKHA1, PNCK, POFUT1, POLG, POU3F1, PPARA, PPFIA3,
PPM1B, PPOX, PPP1R13L, PPP2R2A, PPP2R5A, PPP4R2, PPT2, PPT2-EGFL8, PRADC1, PRICKLE1, PRKAA2, PRKACA, PRKAG1, PRKAR2B, PRKCD, PRMT6, PRPF3, PRR14L, PRR3, PTCHD1, PTGES, PTGS2, PTMS, PTPN3, PURB,
RAB1A, RAB37, RALYL, RAP1A, RARG, RBBP6, RBBP7, RBM23, RBM38, RC3H2, RCC1L, RERE, RGS14, RHCG, RHOT2, RIMS1, RNASEH2A, RNF123, RNF207, RPL10, RPS19BP1, RRAGC, RRBP1, RSBN1, RSF1,
RTN2, RUNX1, RUSC1-AS1, RXRB, RYR3, SACK1H, SARM1, SCAMP2, SCAP, SCARNA17, SCD5, SCN5A, SCNN1B, SCOC, SDK1, SEC14L5, SEC61G, SEL1L3, SEPT5-GP1BB, SEPTIN5, SEPTIN7, SEPTIN9, SERTAD1, SESN1, SEZ6L2,
SF3B4, SFT2D2, SH2B3, SH3GL3, SHISA2, SHROOM2, SHROOM4, SIN3A, SIRT1, SKIL, SLC16A6, SLC22A17, SLC22A23, SLC25A23, SLC25A28, SLC25A39, SLC35H1, SLC66A2, SLC6A10P, SLC6A8, SMARCD2, SMG7, SMYD5, SNCAIP, SNORA48,
SNORA67, SNORA70, SNORD10, SNTG1, SNX11, SOCS2, SOCS5, SORT1, SOX10, SOX2, SOX4, SOX8, SPINT1, SPMIP1, SPNS1, SPRED3, SPSB4, SPTBN4, SRGAP1, SRRM2-AS1, SRSF4, SSBP2, SSC5D, ST3GAL2, STAMBP,
SUMO2, SWSAP1, SYNPO, TAF11, TBC1D10A, TCTA, TDRKH, TENM3-AS1, TENT4A, TENT5C, TFAP4, THOC6, THPO, TLCD1, TMEM117, TMEM158, TNFRSF12A, TNFSF12, TNFSF12-TNFSF13, TNIP2, TNRC18, TNRC6A, TP53I11, TP73, TRIB2,
TRIO, TRMT112, TSEN34, TSLIG1, TSPAN31, TTC3, TTYH3, TUBB6, TUSC3, TWIST2, UBE2D3, UBE2M, UBE2Z, UBR4, UBTF, UCHL3, UGDH, UMAD1, UNC13A, UNC80, UPRT, USF1, USF3, USP1, USP25,
USP3-AS1, USP48, VAMP7, VASH1, VAV2, WASHC4, WDFY3, WDR48, WNT1, WNT11, WNT2B, WNT5A, WWP2, XK, XPO6, XPR1, ZBTB7A, ZFP90, ZNF281, ZNF462, ZNF597, ZNF646, ZNF804A, ZNF821, ZNRD2-DT,
ZSWIM1, ZSWIM6
